Sertoli cell proliferation (GO:0060011)
Rattus norvegicus, miEAA, GO Annotations indirect mature

microRNAs (4):
- rno-miR-21-3p
- rno-miR-29a-3p
- rno-miR-433-3p
- rno-miR-676
